# Signaling by NOTCH1 PEST Domain Mutants in Cancer

Organism: Homo sapiens
Source: Harmonizome dataset Reactome Pathways 2024
Set type: pathway
Association: protein-pathway associations from curated pathways
Measurement: association by literature curation

Genes (58):
HEYL, RBX1, PSENEN, RPS27A, HDAC11, ADAM10, MAML2, DLL1, MIB2, HES5, HDAC5, HDAC8, PSEN2, NCOR2, KAT2B, MIB1, APH1B, MAML1, NCSTN, CREBBP, HDAC7, NEURL1, HDAC10, HDAC2, ADAM17,
MYC, HDAC6, NEURL1B, HDAC9, SKP1, PSEN1, HDAC4, CDK8, TBL1XR1, HEY1, CUL1, HDAC1, JAG2, SNW1, UBA52, NOTCH1, MAML3, HES1, UBC, DLL4, TBL1X, RBPJ, JAG1, HEY2, FBXW7,
APH1A, NCOR1, CCNC, KAT2A, MAMLD1, EP300, HDAC3, UBB

Link: https://reactome.org/PathwayBrowser/#/R-HSA-2644602
